desmosome
Mus musculus, Gene Ontology annotations

A cell-cell junction in which: on the cytoplasmic surface of each interacting plasma membrane is a dense plaque composed of a mixture of intracellular anchor proteins; a bundle of keratin intermediate filaments is attached to the surface of each plaque; transmembrane adhesion proteins of the cadherin family bind to the plaques and interact through their extracellular domains to hold the adjacent membranes together by a Ca2+-dependent mechanism.

Identifier: GO:0030057
Synonyms: macula adherens; spot desmosome
Parent terms: is a cell-cell junction
Child terms with annotated genes: outer dense plaque of desmosome (1); inner dense plaque of desmosome (1)
Aspect: cellular component
Evidence codes: IBA biological aspect of ancestor; IDA direct assay; IEA electronic annotation; IMP mutant phenotype; ISO sequence orthology; ISS sequence or structural similarity; TAS traceable author statement

Genes annotated directly (24):
- B4galt1 (UDP-Gal:betaGlcNAc beta 1,4- galactosyltransferase, polypeptide 1): located in, IEA; ISO
- Cdh2 (cadherin 2): located in, IDA PMID:15479741; IEA; ISO
- Cdsn (corneodesmosin): located in, ISO; IEA
- Dsc1 (desmocollin 1): is active in, IBA | located in, IDA PMID:14673151; IDA PMID:38395410; IEA
- Dsc2 (desmocollin 2): is active in, IBA | located in, IDA (part of skin) PMID:15775979; IDA PMID:38395410; IDA PMID:9864371; IEA; 1 more
- Dsc3 (desmocollin 3): is active in, IBA | located in, IDA PMID:14673151; IDA PMID:38395410; IEA
- Dsg1a (desmoglein 1 alpha): is active in, IBA | located in, IDA PMID:12631242; TAS PMID:12705872; IDA PMID:14673151; IDA (part of skin) PMID:15775979; 2 more
- Dsg1b (desmoglein 1 beta): is active in, IBA | located in, IDA PMID:12631242; IDA PMID:14673151; IEA; ISO
- Dsg1c (desmoglein 1 gamma): is active in, IBA | located in, TAS PMID:12631243; IDA PMID:14673151; IEA; ISO
- Dsg2 (desmoglein 2): is active in, IBA | located in, IDA PMID:12494996; IDA PMID:12631242; IDA PMID:14673151; IDA (part of skin) PMID:15775979; 5 more
- Dsg3 (desmoglein 3): is active in, IBA | located in, TAS PMID:12705872; IEA
- Dsg4 (desmoglein 4): is active in, IBA | located in, IMP PMID:12705872; ISS; IEA; ISO
- Dsp (desmoplakin): located in, IDA PMID:12494996; IDA PMID:14673151; IDA PMID:15479741; IDA (part of trophectodermal cell; part of trophectoderm) PMID:16418220; 12 more
- Jup (junction plakoglobin): located in, IDA (part of extraembryonic visceral endoderm) PMID:10662781; IDA (part of embryo ectoderm) PMID:10662781; IDA PMID:14673151; IDA (part of skin) PMID:15775979; 6 more | part of, IMP PMID:21880664
- Kazn (kazrin, periplakin interacting protein): located in, IEA; ISO PMID:15337775
- Nin (ninein): located in, IDA PMID:17227889; IEA
- Perp (PERP, TP53 apoptosis effector): located in, IDA PMID:22515648; IEA
- Pkp1 (plakophilin 1): located in, IDA (part of keratinocyte) PMID:18496566; IDA PMID:27033150; IDA PMID:27375112; IDA PMID:29678907; 2 more
- Pkp2 (plakophilin 2): located in, IDA (part of epidermis) PMID:22274697; IDA PMID:38395410; IDA PMID:9864371; ISS; 2 more
- Pkp3 (plakophilin 3): located in, IDA PMID:14673151; IDA PMID:18079750; IDA PMID:27033150; IDA PMID:27375112; 4 more
- Pnn (pinin): located in, ISO; IEA
- Pof1b (premature ovarian failure 1B): located in, IEA; ISO PMID:17123869
- Tchp (trichoplein, keratin filament binding): located in, IDA (part of enterocyte of epithelium of small intestine; part of small intestine epithelium) PMID:21325031
- Uba1 (ubiquitin-like modifier activating enzyme 1): colocalizes with, IEA; ISO

Genes annotated directly: located in, IEA (4):
Ctnna3 Xirp1 Evpl Ppl

Genes annotated directly: located in, ISS; IEA; ISO (4):
Klhl24, Jam3, Cdh1, Pkp4

Further genes annotated to more specific terms (1):
Vcl
